Organism: Mus musculus
Source: MSigDB 2026.2.Mm, Mammalian Phenotype Ontology

Members (64):
Abca12 Abhd5 Ahr Aldh3a2 B4galt1 Brca2 Card14 Cbs Cdsn Chuk Ctsl Cyp7a1 Dkc1 Dsc1 Dsg3 Dsg4 Dsp Ercc2 Ercc3 Fgfr2 Flg Gba1 Grhl3 Gsdma3 Hr
Igf1r Il22 Il36rn Irf6 Itgb2 Itgb4 Jup Krt1 Krt10 Krt2 Krt9 Lamc2 Lbr Mpzl3 Mta2 Nfkbia Nfkbiz Nin Nipal4 Pkp3 Pnpla1 Pstpip2 Relb Scd1 Sfn
Sgpp1 Sharpin Slc27a4 Snap29 Spink5 St14 Stat6 Svep1 Tmem79 Trp63 Ttc7 Tuft1 Uros Xpa

Set: MP_ABNORMAL_EPIDERMIS_STRATUM_SPINOSUM_MORPHOLOGY
any structural anomaly of the layer of polyhedral cells in the epidermis; shrinkage and adhesion of these cells gives a spiny or prickly appearance
Exact source: MP:0001236
